NCIH1651 LUNG
Homo sapiens, Enrichr library Cancer Cell Line Encyclopedia

Set type: genes highly expressed in a cancer cell line relative to other lines
Resource: https://portals.broadinstitute.org/ccle/home

Genes (107):
- KIF25-AS1 (KIF25 antisense RNA 1)
- DECR2 (2,4-dienoyl-CoA reductase 2)
- CACNA1H (calcium voltage-gated channel subunit alpha1 H)
- PDE8B (phosphodiesterase 8B)
- COL28A1 (collagen type XXVIII alpha 1 chain)
- PGM5 (phosphoglucomutase 5)
- IDO2 (indoleamine 2,3-dioxygenase 2)
- ZNF208 (zinc finger protein 208)
- POLR2C (RNA polymerase II subunit C)
- LGI2 (leucine rich repeat LGI family member 2)
- FGL1 (fibrinogen like 1)
- GUCY1A2 (guanylate cyclase 1 soluble subunit alpha 2)
- ARX (aristaless related homeobox)
- DOK4 (docking protein 4)
- COX7B2 (cytochrome c oxidase subunit 7B2)
- LOC100268168
- RHBDL1 (rhomboid like 1)
- SLC51B (SLC51 subunit beta)
- LOC100506870
- RPL13P5 (ribosomal protein L13 pseudogene 5)
- NIPA1 (NIPA magnesium transporter 1)
- DAPK2 (death associated protein kinase 2)
- C5 (complement C5)
- ABHD4 (abhydrolase domain containing 4, N-acyl phospholipase B)
- UBAP2 (ubiquitin associated protein 2)
- KCNJ8 (potassium inwardly rectifying channel subfamily J member 8)
- NUBP2 (NUBP iron-sulfur cluster assembly factor 2, cytosolic)
- ST7 (suppression of tumorigenicity 7)
- KRTAP4-1 (keratin associated protein 4-1)
- ABCA13 (ATP binding cassette subfamily A member 13)
- FOLR1 (folate receptor alpha)
- LOC400643
- UBD (ubiquitin like modifier D)
- CNST (consortin, connexin sorting protein)
- PCDH8 (protocadherin 8)
- RFX6 (regulatory factor X6)
- LOC100505601
- SCNN1B (sodium channel epithelial 1 subunit beta)
- KRT4 (keratin 4)
- CHIA (chitinase acidic)
- ASPA (aspartoacylase)
- TM4SF20 (transmembrane 4 L six family member 20)
- CCN5 (cellular communication network factor 5)
- HIBADH (3-hydroxyisobutyrate dehydrogenase)
- VSTM2L (V-set and transmembrane domain containing 2 like)
- CUL2 (cullin 2)
- CPS1 (carbamoyl-phosphate synthase 1)
- LOC100507537
- OR2H2 (olfactory receptor family 2 subfamily H member 2)
- ABCC9 (ATP binding cassette subfamily C member 9)
- CNTN6 (contactin 6)
- POU5F2 (POU domain class 5, transcription factor 2)
- CRISPLD1 (cysteine rich secretory protein LCCL domain containing 1)
- DNAH11 (dynein axonemal heavy chain 11)
- KLB (klotho beta)
- PHEX (phosphate regulating endopeptidase X-linked)
- FAM201A (family with sequence similarity 201 member A)
- WNT2 (Wnt family member 2)
- TRIM31 (tripartite motif containing 31)
- APOH (apolipoprotein H)
- ZNF257 (zinc finger protein 257)
- SBSPON (somatomedin B and thrombospondin type 1 domain containing)
- SPINK13 (serine peptidase inhibitor Kazal type 13)
- TNNC1 (troponin C1, slow skeletal and cardiac type)
- MAGEB2 (MAGE family member B2)
- OLAH (oleoyl-ACP hydrolase)
- SLIT3 (slit guidance ligand 3)
- SPSB2 (splA/ryanodine receptor domain and SOCS box containing 2)
- TMED6 (transmembrane p24 trafficking protein 6)
- GLYCTK (glycerate kinase)
- LOC648987
- CNTN4 (contactin 4)
- IGDCC4 (immunoglobulin superfamily DCC subclass member 4)
- ABCA8 (ATP binding cassette subfamily A member 8)
- TAC1 (tachykinin precursor 1)
- LOC730098 (uncharacterized LOC730098)
- ARHGAP28 (Rho GTPase activating protein 28)
- CDH12 (cadherin 12)
- AHCYL2 (adenosylhomocysteinase like 2)
- CNTN3 (contactin 3)
- SLCO6A1 (solute carrier organic anion transporter family member 6A1)
- GALT (galactose-1-phosphate uridylyltransferase)
- LOC400680
- MAOB (monoamine oxidase B)
- SGCZ (sarcoglycan zeta)
- AKR1E2 (aldo-keto reductase family 1 member E2)
- LOC100506059
- UTP6 (UTP6 small subunit processome component)
- CARD18 (caspase recruitment domain family member 18)
- HOXC12 (homeobox C12)
- CFAP91 (cilia and flagella associated protein 91)
- BPIFA2 (BPI fold containing family A member 2)
- SPEF2 (sperm flagellar and cilia associated 2)
- COPRS (coordinator of PRMT5 and differentiation stimulator)
- RYR2 (ryanodine receptor 2)
- LOC151760 (putative uncharacterized protein LOC151760)
- BCO2 (beta-carotene oxygenase 2)
- ALPG (alkaline phosphatase, germ cell)
- LSAMP-AS1 (LSAMP antisense RNA 1)
- AASS (aminoadipate-semialdehyde synthase)
- PROC (protein C, inactivator of coagulation factors Va and VIIIa)
- NPY6RP (neuropeptide Y receptor Y6, pseudogene)
- TRIM15 (tripartite motif containing 15)
- F10 (coagulation factor X)
- ADGRG2 (adhesion G protein-coupled receptor G2)
- HOXC13 (homeobox C13)
- NPY (neuropeptide Y)
